microRNA set: Ttc23
Species: Mus musculus
Database: miEAA, miRTarBase mature

microRNAs (10):
mmu-miR-1896 mmu-miR-1199-5p mmu-miR-290a-5p mmu-miR-10a-5p mmu-miR-709 mmu-miR-298-5p mmu-miR-292a-5p mmu-miR-339-5p mmu-miR-10b-5p mmu-miR-363-5p
